# neuroepithelial cell differentiation

Organism: Canis lupus familiaris
Source: Gene Ontology annotations
Aspect: biological process
Evidence codes: IEA electronic annotation

The process in which epiblast cells acquire specialized features of neuroepithelial cells.

Genes annotated directly (2):
- SOX11 (SRY-box transcription factor 11): involved in, IEA
- SOX4 (SRY-box transcription factor 4): involved in, IEA

Further genes annotated to more specific terms (6):
WNT11, DSPP, TGFB1, DLX3, RFX6, PAX4

Identifier: GO:0060563
Parent terms: is a columnar/cuboidal epithelial cell differentiation
Child terms with annotated genes: neuroendocrine cell differentiation (3); odontoblast differentiation (3)
